rno-miR-29c-3p
Rattus norvegicus, miRDB v6.0

Method: targets predicted by MirTarget, scored from 50 to 100; a score above 80 is most likely real

Predicted targets, score 80 to 90 (75):
Abcb6, Adam19, Adamts10, Arf2, Arf5, Bmf, Bsnd, C9orf72, Carmil1, Ccnt2, Clock, Col1a1, Dot1l, Dpp3, Dpysl5, Elf2, Eml5, Fam167a, Fer, Fermt2, Gpcpd1, Gpr37, Gpx7, Hapstr1, Hdac4,
Hrk, Kif26b, Klf4, Lmx1a, Map4k4, Mcl1, Megf6, Mex3b, Morf4l2, Naa40, Nap1l3, Nav2, Nup160, Otub2, Palm, Pcsk5, Pgap2, Phc1, Plekhf2, Pom121l2, Psma3, Pxylp1, Rap1gds1, Rarb, Rere,
Rfx7, Rnd3, Serpinh1, Sidt1, Smpd3, Sp1, Stard8, Taf5, Tfeb, Tlcd3b, Tmem178b, Tmem183a, Tmtc3, Tnfrsf1a, Tnrc18, Tpm1, Trafd1, Trim63, Ubn1, Usp34, Ybx3, Ythdf1, Ythdf3, Zdhhc21, Zmym3

Predicted targets, score 90 to 100 (61):
- Pmp22 (peripheral myelin protein 22)
- Zfp346 (zinc finger protein 346)
- Grip1 (glutamate receptor interacting protein 1)
- Pdik1l (PDLIM1 interacting kinase 1 like)
- Hbp1 (HMG-box transcription factor 1)
- Adamts9 (ADAM metallopeptidase with thrombospondin type 1 motif, 9)
- Dio2 (iodothyronine deiodinase 2)
- Chsy1 (chondroitin sulfate synthase 1)
- Eva1b (eva-1 homolog B)
- Zbtb5 (zinc finger and BTB domain containing 5)
- Atp1b4 (ATPase Na+/K+ transporting family member beta 4)
- Ifi30 (IFI30, lysosomal thiol reductase)
- Klhl28 (kelch-like family member 28)
- Narf (nuclear prelamin A recognition factor)
- Bach2 (BACH transcriptional regulator 2)
- Col5a2 (collagen type V alpha 2 chain)
- Fam193b (family with sequence similarity 193, member B)
- Commd2 (COMM domain containing 2)
- Pxdn (peroxidasin)
- Sms (spermine synthase)
- Nexmif (neurite extension and migration factor)
- Kmt5c (lysine methyltransferase 5C)
- Foxj2 (forkhead box J2)
- Ireb2 (iron responsive element binding protein 2)
- Sparc (secreted protein acidic and cysteine rich)
- Ppic (peptidylprolyl isomerase C)
- Rnf19a (ring finger protein 19A, RBR E3 ubiquitin protein ligase)
- Xkr7 (XK related 7)
- Dcun1d4 (defective in cullin neddylation 1 domain containing 4)
- Col4a1 (collagen type IV alpha 1 chain)
- Rab30 (RAB30, member RAS oncogene family)
- Rev3l (REV3 like, DNA directed polymerase zeta catalytic subunit)
- Col3a1 (collagen type III alpha 1 chain)
- Col9a1 (collagen type IX alpha 1 chain)
- Dnmt3a (DNA methyltransferase 3 alpha)
- Adamts12 (ADAM metallopeptidase with thrombospondin type 1 motif, 12)
- Vegfa (vascular endothelial growth factor A)
- Col11a1 (collagen type XI alpha 1 chain)
- Col7a1 (collagen type VII alpha 1 chain)
- Smtnl2 (smoothelin-like 2)
- Zfp36l1 (zinc finger protein 36, C3H type-like 1)
- Cldn1 (claudin 1)
- Tdg (thymine-DNA glycosylase)
- Eln (elastin)
- Rnf39 (ring finger protein 39)
- Mycn (MYCN proto-oncogene, bHLH transcription factor)
- Pcdha4 (protocadherin alpha 4)
- Col15a1 (collagen type XV alpha 1 chain)
- Dusp2 (dual specificity phosphatase 2)
- Sestd1 (SEC14 and spectrin domain containing 1)
- C1qtnf6 (C1q and TNF related 6)
- Zfp282 (zinc finger protein 282)
- Glis2 (GLIS family zinc finger 2)
- Col5a3 (collagen type V alpha 3 chain)
- Dynlt1 (dynein light chain Tctex-type 1)
- Adamts7 (ADAM metallopeptidase with thrombospondin type 1 motif, 7)
- Dolpp1 (dolichyldiphosphatase 1)
- Hormad1 (HORMA domain containing 1)
- Traf4 (Tnf receptor associated factor 4)
- Igf1 (insulin-like growth factor 1)
- Lysmd1 (LysM domain containing 1)
